Organism: Homo sapiens
Source: Enrichr library lncHUB lncRNA Co-Expression
Set type: genes whose expression correlates most with the named gene across public RNA-seq samples
Resource: https://amp.pharm.mssm.edu/lnchub/

Genes (100):
- ETV5 (ETS variant transcription factor 5)
- ASB9 (ankyrin repeat and SOCS box containing 9)
- MAP3K11 (mitogen-activated protein kinase kinase kinase 11)
- ANXA5 (annexin A5)
- PLOD3 (procollagen-lysine,2-oxoglutarate 5-dioxygenase 3)
- GPR143 (G protein-coupled receptor 143)
- SLC35B2 (solute carrier family 35 member B2)
- PTPRJ (protein tyrosine phosphatase receptor type J)
- GAL3ST4 (galactose-3-O-sulfotransferase 4)
- OTOL1 (otolin 1)
- PYROXD2 (pyridine nucleotide-disulphide oxidoreductase domain 2)
- UTS2B (urotensin 2B)
- GYG2 (glycogenin 2)
- PLXNC1 (plexin C1)
- SCFD2 (sec1 family domain containing 2)
- MIA (MIA SH3 domain containing)
- MAD1L1 (mitotic arrest deficient 1 like 1)
- ST3GAL6 (ST3 beta-galactoside alpha-2,3-sialyltransferase 6)
- SOX10 (SRY-box transcription factor 10)
- MIA-RAB4B (MIA-RAB4B readthrough (NMD candidate))
- SNCA (synuclein alpha)
- CAPN3 (calpain 3)
- MYO5A (myosin VA)
- SDCBP (syndecan binding protein)
- CCDC50 (coiled-coil domain containing 50)
- ZNF280A (zinc finger protein 280A)
- C8orf48 (chromosome 8 open reading frame 48)
- CORO2B (coronin 2B)
- NRG3 (neuregulin 3)
- TNFRSF14 (TNF receptor superfamily member 14)
- MLANA (melan-A)
- IRF4 (interferon regulatory factor 4)
- PIP4P2 (phosphatidylinositol-4,5-bisphosphate 4-phosphatase 2)
- SLC45A2 (solute carrier family 45 member 2)
- LRPAP1 (LDL receptor related protein associated protein 1)
- BTN2A2 (butyrophilin subfamily 2 member A2)
- OR7C1 (olfactory receptor family 7 subfamily C member 1)
- LRRN4CL (LRRN4 C-terminal like)
- GYPC (glycophorin C (Gerbich blood group))
- EMP3 (epithelial membrane protein 3 (MAM blood group))
- CYTH3 (cytohesin 3)
- SLC24A5 (solute carrier family 24 member 5)
- CLCN7 (Cl-/H+ antiporter 7)
- S100A1 (S100 calcium binding protein A1)
- FOXD3 (forkhead box D3)
- LONRF1 (LON peptidase N-terminal domain and ring finger 1)
- LZTS1 (leucine zipper tumor suppressor 1)
- PIR (pirin)
- SLC27A1 (solute carrier family 27 member 1)
- MCOLN3 (mucolipin TRP cation channel 3)
- MOK (MOK protein kinase)
- ROPN1 (rhophilin associated tail protein 1)
- FBXO7 (F-box protein 7)
- PMEL (premelanosome protein)
- IGSF11 (immunoglobulin superfamily member 11)
- RHOJ (ras homolog family member J)
- FMN1 (formin 1)
- RHOQ (ras homolog family member Q)
- CABLES1 (Cdk5 and Abl enzyme substrate 1)
- MITF (melanocyte inducing transcription factor)
- SGCD (sarcoglycan delta)
- PKNOX2 (PBX/knotted 1 homeobox 2)
- SHC4 (SHC adaptor protein 4)
- NSG1 (neuronal vesicle trafficking associated 1)
- RGS20 (regulator of G protein signaling 20)
- TYR (tyrosinase)
- TMEM229B (transmembrane protein 229B)
- EDNRB (endothelin receptor type B)
- VAT1 (vesicle amine transport 1)
- EXTL1 (exostosin like glycosyltransferase 1)
- ST3GAL4 (ST3 beta-galactoside alpha-2,3-sialyltransferase 4)
- FAM167B (family with sequence similarity 167 member B)
- TBC1D7 (TBC1 domain family member 7)
- PARVB (parvin beta)
- ALX1 (ALX homeobox 1)
- PHACTR1 (phosphatase and actin regulator 1)
- PRAME (PRAME nuclear receptor transcriptional regulator)
- RLBP1 (retinaldehyde binding protein 1)
- HPS4 (HPS4 biogenesis of lysosomal organelles complex 3 subunit 2)
- FARP2 (FERM, ARH/RhoGEF and pleckstrin domain protein 2)
- HOXD13 (homeobox D13)
- BBS5 (Bardet-Biedl syndrome 5)
- ARPC1B (actin related protein 2/3 complex subunit 1B)
- C10orf90 (chromosome 10 open reading frame 90)
- CD63 (CD63 molecule)
- TRIM51 (tripartite motif-containing 51)
- AP1S2 (adaptor related protein complex 1 subunit sigma 2)
- RENBP (renin binding protein)
- MYEF2 (myelin expression factor 2)
- MMP17 (matrix metallopeptidase 17)
- CDK2 (cyclin dependent kinase 2)
- CHCHD6 (coiled-coil-helix-coiled-coil-helix domain containing 6)
- CA14 (carbonic anhydrase 14)
- UBL3 (ubiquitin like 3)
- ZNF106 (zinc finger protein 106)
- PPT2 (palmitoyl-protein thioesterase 2)
- TRIB2 (tribbles pseudokinase 2)
- STK32A (serine/threonine kinase 32A)
- STX7 (syntaxin 7)
- PAX3 (paired box 3)

Set: LINC01034
